prepupal development
Drosophila melanogaster, Gene Ontology annotations

The process whose specific outcome is the progression of the prepupa over time, from its formation to the mature structure. The prepupal stage is a life stage interposed between the larval and the pupal stages in insects that undergo a complete metamorphosis. The start of the pre-pupal stage is marked by pupariation, and the end is marked by pupation.

Identifier: GO:0035210
Parent terms: is a instar larval or pupal development
Child terms with annotated genes: pupariation (12)
Aspect: biological process
Evidence codes: IMP mutant phenotype

Genes annotated directly (1):
- Cyp18a1 (Cytochrome P450 18a1): involved in, IMP PMID:21145504

Further genes annotated to more specific terms (12):
Ilp8, usp, Snmp1, hfw, tsl, Sumo, EcR, crc, Syx7, ftz-f1, RpL7, swi2
